Organism: Homo sapiens
Source: Probes & Drugs

Targets (14):
- HSD17B10 (hydroxysteroid 17-beta dehydrogenase 10): biochemical pActivity 5.6
- CASP7 (caspase 7): biochemical pActivity 4.9
- THPO (thrombopoietin): biochemical pActivity 4.9
- CYP3A4 (cytochrome P450 family 3 subfamily A member 4): biochemical pActivity 4.8
- CYP2C9 (cytochrome P450 family 2 subfamily C member 9): biochemical pActivity 4.4
- ALOX15 (arachidonate 15-lipoxygenase): biochemical pActivity 5.6
- BRCA1 (BRCA1 DNA repair associated): biochemical pActivity 4.65
- CASP1 (caspase 1): biochemical pActivity 4.5
- NFKB1 (nuclear factor kappa B subunit 1): biochemical pActivity 5.15
- PKM (pyruvate kinase M1/2): biochemical pActivity 6.4
- USP2 (ubiquitin specific peptidase 2): biochemical pActivity 5.2
- GNAI1 (G protein subunit alpha i1): biochemical pActivity 4.8
- RGS12 (regulator of G protein signaling 12): biochemical pActivity 4.8
- HIF1A (hypoxia inducible factor 1 subunit alpha): biochemical pActivity 4.8

Compound: PD240819
